# GO0046827 positive regulation of protein export from nucleus

Organism: Mus musculus
Source: miEAA, miRWalk GO mature

microRNAs (6):
- mmu-miR-124-3p
- mmu-miR-190a-5p
- mmu-miR-210-3p
- mmu-miR-340-5p
- mmu-miR-362-5p
- mmu-miR-9-5p
